# Masked Hypertension

Organism: Rattus norvegicus
Source: Rat Genome Database disease ontology annotations
Evidence codes: ISO sequence orthology

Phenomenon where increased BLOOD PRESSURE readings taken in non-clinical settings (e.g., HOME BLOOD PRESSURE MONITORING) do not replicate in clinical settings.

Genes annotated directly (1):
- Adipoq (adiponectin, C1Q and collagen domain containing): ISO PMID:19222669

Identifier: DOID:9006218
Parent terms: is a hypertension
